# Noonan syndrome-like disorder with loose anagen hair 1

Organism: Homo sapiens
Source: Rat Genome Database disease ontology annotations
Evidence codes: IAGP association of genotype and phenotype

A Noonan-like syndrome with loose anagen hair that has material basis in heterozygous mutation in the SHOC2 gene on chromosome 10q25.

Genes annotated directly (1):
- SHOC2 (SHOC2 leucine rich repeat scaffold protein): IAGP from ClinVar; IAGP from OMIM; IAGP from ClinVar PMID:17576681; 8 more

Identifier: DOID:0080692
Synonyms: Mazzanti syndrome; NSLH; NSLH1; SHOC2-RELATED CONDITION; Tosti syndrome
Parent terms: is a Noonan syndrome-like disorder with loose anagen hair
